# lymphocyte activation involved in immune response

Organism: Homo sapiens
Source: Gene Ontology annotations
Aspect: biological process
Evidence codes: IEA electronic annotation

A change in morphology and behavior of a lymphocyte resulting from exposure to a specific antigen, mitogen, cytokine, chemokine, cellular ligand, or soluble factor, leading to the initiation or perpetuation of an immune response.

Genes annotated directly (1):
- NFKBIZ (NFKB inhibitor zeta): involved in, IEA

Further genes annotated to more specific terms (123):
SPN, PSMA5, CD1C, LY9, IRF4, IFNE, FCGR2B, DOCK11, SLAMF6, CD74, LFNG, MYB, SANBR, PSMB4, CD19, MSH6, CCR6, PSMA6, DLL1, PSMB3, LIG4, IFNA17, TYROBP, IL12B, IL21,
IFNW1, HSPD1, PSMA2, IFNA16, CRACR2A, JAK1, IL10, FCGR3A, RNF8, PSMB9, ITGAL, POU2AF1, IFNA10, ICAM1, IFNA2, NBN, IL18R1, GAPT, KMT2A, EIF2AK4, PSMB2, IFNB1, PHF14, IRF8, PLXNA1,
LEF1, SEMA4A, MEN1, ENTPD7, PSMB8, SPI1, HMGB1, IL18, IL6, PSMA4, SLC11A1, IL6ST, NKG7, IFNA7, STXBP2, PSMB1, DOCK10, ST3GAL1, CD244, PSMB10, MDK, ADAM10, TMEM98, EXOSC6, IFNA5,
RORC, TAOK3, CORO1A, CD180, PCYT1A, KLRF2, RNF168, TBX21, IFNA14, CDH17, PSMA1, IFNA6, IFNA8, SOCS3, PTK2B, PSMA7, TNFSF18, CD40LG, STAT4, SNAP23, STX11, GPR183, SEMA6D, GATA3, RAG2,
JMJD1C, IL6R, IFNK, IFNA4, EOMES, VAMP8, RORA, STAT3, BATF, F2RL1, VAMP7, TREM2, MSH2, IFNA21, LILRB1, MFNG, LCP1, MTOR, NOTCH2, PSMA3, IL18RAP, EXOSC3, IL40

Identifier: GO:0002285
Parent terms: is a leukocyte activation involved in immune response; is a lymphocyte activation
Child terms with annotated genes: T cell activation involved in immune response (80); B cell activation involved in immune response (55); natural killer cell activation involved in immune response (22)
